# intrinsic apoptotic signaling pathway in response to endoplasmic reticulum stress

Organism: Mus musculus
Source: miEAA, miRPathDB GO Biological process mature

microRNAs (1):
- mmu-miR-33-5p
